# RNA decapping

Organism: Homo sapiens
Source: Gene Ontology annotations
Aspect: biological process
Evidence codes: IDA direct assay; IEA electronic annotation; IMP mutant phenotype; ISS sequence or structural similarity

Cleavage of the 5'-cap of an RNA.

Genes annotated directly (2):
- NUDT17 (nudix hydrolase 17): involved in, ISS; IEA
- NUDT3 (nudix hydrolase 3): involved in, IMP PMID:26932476; IDA PMID:32727897; IEA

Further genes annotated to more specific terms (23):
LSM2, LSM6, PATL1, EDC4, DCP2, DCP1A, LSM1, DCPS, EDC3, DXO, DCP1B, PNRC2, PATL2, CNOT4, DDX6, NUDT12, LSM4, LSM3, NUDT16, XRN1, LSM5, LSM7, CNOT7

Identifier: GO:0110154
Parent terms: is a RNA metabolic process
Child terms with annotated genes: NAD-cap decapping (3); mRNA methylguanosine-cap decapping (21)
